Relations of Homo sapiens DNMT3A in MSigDB transcription factor motif sets, through Pathway Commons

DNMT3A has its expression controlled by AR; ARNT; ESR1; ESRRA; GTF3A; HNF4A; KLF12; LEF1; LMO2; MAX; MAZ; MYC; MYCN; MYOD1; NR2F2; PPARA; PTF1A; SP1; SP3; SPI1; TCF3; VDR; ZEB1.